Phenotype: decreased double-positive T cell number
Species: Rattus norvegicus
Database: Rat Genome Database, Mammalian Phenotype annotations
Description: less than the expected number of the subset of T cells found in the thymus that express both CD4 and CD8
Identifier: MP:0005092
Synonyms: decreased CD4+CD8+ T cell count; decreased CD4+CD8+ T cell numbers; decreased double positive T cell number; decreased double-positive T cell count; decreased double-positive T cell numbers; decreased double-positive T-cell numbers
Parent terms: is a abnormal double-positive T cell morphology; is a decreased T cell number

Genes whose perturbation gives this phenotype (1):
- Rag2 (recombination activating 2): PMID:30206106
